Organism: Mus musculus
Source: miEAA, miRTarBase mature

microRNAs (17):
mmu-miR-302b-3p mmu-miR-302d-3p mmu-miR-291a-3p mmu-miR-3470a mmu-miR-295-3p mmu-miR-3110-5p mmu-miR-290a-5p mmu-miR-105 mmu-miR-340-5p mmu-miR-292a-5p mmu-miR-181a-5p mmu-miR-294-3p mmu-miR-3087-3p mmu-miR-302a-3p mmu-miR-5125 mmu-miR-5127 mmu-miR-150-5p

microRNA set: Fbxl3
